# lactose biosynthetic process

Organism: Homo sapiens
Source: miEAA, miRPathDB GO Biological process mature

microRNAs (2):
- hsa-miR-3064-5p
- hsa-miR-6504-5p
